# Neonatal alloimmune thrombocytopenia

Organism: Homo sapiens
Source: Human Phenotype Ontology gene annotations

Low platelet count associated with maternal platelet-specific alloantibodies.

Genes with this phenotype in their diseases (15):
- ADAR (adenosine deaminase RNA specific): Aicardi-Goutières syndrome (ORPHA:51, occasional)
- CD109 (CD109 molecule): Fetal and neonatal alloimmune thrombocytopenia (ORPHA:853, obligate)
- GP1BA (glycoprotein Ib platelet subunit alpha): Fetal and neonatal alloimmune thrombocytopenia (ORPHA:853, obligate)
- GP1BB (glycoprotein Ib platelet subunit beta): Fetal and neonatal alloimmune thrombocytopenia (ORPHA:853, obligate)
- IFIH1 (interferon induced with helicase C domain 1): Aicardi-Goutières syndrome (ORPHA:51, occasional)
- ITGA2 (integrin subunit alpha 2): Fetal and neonatal alloimmune thrombocytopenia (ORPHA:853, obligate)
- ITGA2B (integrin subunit alpha 2b): Fetal and neonatal alloimmune thrombocytopenia (ORPHA:853, obligate)
- ITGB3 (integrin subunit beta 3): Fetal and neonatal alloimmune thrombocytopenia (ORPHA:853, obligate)
- LSM11 (LSM11, U7 small nuclear RNA associated): Aicardi-Goutières syndrome (ORPHA:51, occasional)
- RNASEH2A (ribonuclease H2 subunit A): Aicardi-Goutières syndrome (ORPHA:51, occasional)
- RNASEH2B (ribonuclease H2 subunit B): Aicardi-Goutières syndrome (ORPHA:51, occasional)
- RNASEH2C (ribonuclease H2 subunit C): Aicardi-Goutières syndrome (ORPHA:51, occasional)
- RNU7-1 (RNA, U7 small nuclear 1): Aicardi-Goutières syndrome (ORPHA:51, occasional)
- SAMHD1 (SAM and HD domain containing deoxynucleoside triphosphate triphosphohydrolase 1): Aicardi-Goutières syndrome (ORPHA:51, occasional)
- TREX1 (three prime repair exonuclease 1): Aicardi-Goutières syndrome (ORPHA:51, occasional)

Identifier: HP:0004809
Parent terms: is a Thrombocytopenia
